Organism: Mus musculus
Source: miEAA, miRWalk GO mature

microRNAs (1):
mmu-miR-340-5p

microRNA set: GO0019212 phosphatase inhibitor activity
